glycogen catabolic process (GO:0005980)
Rattus norvegicus, miEAA, GO Annotations indirect mature

microRNAs (2):
- rno-miR-141-3p
- rno-miR-30e-5p
